Set: CSNK2A2
Species: Homo sapiens
Database: Enrichr library BioPlex 2017
Set type: proteins that physically interact with the named protein or belong to its complex
Resource: http://bioplex.hms.harvard.edu/

Genes (58):
ARK2N, ARL6IP4, AUTS2, BCR, CDC5L, CDK11B, CDK16, CSNK2A1, DCAF7, DDX41, EIF3J, FBRS, FBRSL1, FXR2, GCFC2, GPATCH2, GPATCH2L, HAGHL, HEXIM1, HEXIM2, HIRIP3, HLX, JPH4, KMT2A, LPIN3,
LUC7L, LUC7L2, MLX, NKAP, NKAPD1, NRP1, PCGF3, PCGF5, PCGF6, PDZK1, PHRF1, POLR2E, PRPF40A, RING1, RNF111, RNF113A, RNF2, RSRC1, RYBP, SREK1IP1, TSPYL2, TTLL7, UBE2E3, VSX1, VSX2,
XPC, YAF2, ZCCHC17, ZMYND8, ZNF106, ZNF592, ZNF687, ZSCAN5A
